# Polymerase switching on the C-strand of the telomere

Organism: Homo sapiens
Source: Harmonizome dataset Reactome Pathways 2014
Set type: pathway

Genes (14):
POLD4, POLA1, POLD2, RFC2, POLD1, RFC1, RFC5, PRIM2, RFC3, POLD3, PRIM1, POLA2, RFC4, PCNA

Link: http://www.reactome.org/PathwayBrowser/#/R-HSA-174411
